# Neural stem cell, Brain, Medulloblastoma

Organism: Homo sapiens
Source: CellMarker 2.0
Tissue: Brain
Condition: Medulloblastoma

Marker genes (1):
- OLIG2 (oligodendrocyte transcription factor 2): review (PMID 31813451)

Cell Ontology: CL:0000047
Papers: Probing Medulloblastoma Initiation at the Single-Cell Level. Trends in cancer 2019 (PMID 31813451)
